Organism: Homo sapiens
Source: Harmonizome dataset GO Biological Process Annotations 2023
Set type: biological process
Association: gene-biological process associations from curated gene annotations
Measurement: association by literature curation

Genes (31):
ABLIM1 ABLIM2 ABLIM3 ARFIP2 ARHGEF4 ARHGEF6 ARHGEF7 CARMIL1 CCDC88A CDH13 CTTN CYFIP1 DMTN GOLPH3 ITGB1 KIT MYO9B P2RY12 PARVB PHPT1 PTPRO RAC1 RHOD S1PR1 SNX1
SNX2 SPATA13 SPEF1 VCL WASF1 WHAMM

Gene list: lamellipodium organization
A process that is carried out at the cellular level which results in the assembly, arrangement of constituent parts, or disassembly of a lamellipodium. A lamellipodium is a thin sheetlike process extended by the leading edge of a crawling fibroblast; contains a dense meshwork of actin filaments. (Gene Ontology, GO_0097581)
Link: http://amigo.geneontology.org/amigo/term/GO_0097581
